Organism: Mus musculus
Source: miEAA, GO Annotations indirect mature

microRNAs (20):
- mmu-miR-344d-3p
- mmu-miR-467f
- mmu-miR-669m-3p
- mmu-miR-9-5p
- mmu-miR-466a-3p
- mmu-miR-15a-5p
- mmu-miR-344e-3p
- mmu-miR-181a-5p
- mmu-miR-301b-3p
- mmu-miR-410-3p
- mmu-miR-543-3p
- mmu-miR-24-3p
- mmu-miR-19b-3p
- mmu-miR-297b-3p
- mmu-miR-467g
- mmu-miR-149-5p
- mmu-miR-466e-3p
- mmu-miR-466d-3p
- mmu-miR-466n-3p
- mmu-miR-377-3p

microRNA set: signal peptide processing (GO:0006465)
